Organism: Homo sapiens
Source: Enrichr library PFOCR Pathways 2023
Set type: genes read from a pathway figure of a published paper
Resource: https://pfocr.wikipathways.org/

Genes (19):
- ZEB1 (zinc finger E-box binding homeobox 1)
- TGFBI (transforming growth factor beta induced)
- SMAD7 (SMAD family member 7)
- RAC1 (Rac family small GTPase 1)
- AK1 (adenylate kinase 1)
- ZEB2 (zinc finger E-box binding homeobox 2)
- SNAI2 (snail family transcriptional repressor 2)
- CDH1 (cadherin 1)
- CDH2 (cadherin 2)
- SMAD3 (SMAD family member 3)
- SMAD2 (SMAD family member 2)
- MMP9 (matrix metallopeptidase 9)
- PAK2 (p21 (RAC1) activated kinase 2)
- MMP2 (matrix metallopeptidase 2)
- MTOR (mechanistic target of rapamycin kinase)
- GRB2 (growth factor receptor bound protein 2)
- SMAD4 (SMAD family member 4)
- TRAF6 (TNF receptor associated factor 6)
- CDC42 (cell division cycle 42)

Set: PMC7987693 F1
Study: PMC7987693
